# CRBN

Organism: Homo sapiens
Source: miEAA, NPInter mature

microRNAs (22):
hsa-miR-126-3p, hsa-miR-130a-3p, hsa-miR-135b-3p, hsa-miR-150-3p, hsa-miR-23a-3p, hsa-miR-23b-3p, hsa-miR-299-3p, hsa-miR-30a-3p, hsa-miR-30d-3p, hsa-miR-30e-3p, hsa-miR-3140-3p, hsa-miR-3167, hsa-miR-4328, hsa-miR-4676-3p, hsa-miR-485-3p, hsa-miR-489-3p, hsa-miR-539-3p, hsa-miR-600, hsa-miR-655-3p, hsa-miR-7-2-3p, hsa-miR-876-5p, hsa-miR-944
